# ZNF652 (zinc finger protein 652)

Organism: Homo sapiens
Source: DoRothEA, low-confidence levels D and E
Confidence scale: A (highest, curated) to E (lowest, predicted from motifs or co-expression)

Confidence E, positive mode of regulation (145):
- AGO1 (argonaute RISC component 1)
- AGO3 (argonaute RISC catalytic component 3)
- AGO4 (argonaute RISC component 4)
- ANKHD1-EIF4EBP3 (ANKHD1-EIF4EBP3 readthrough)
- AP3S2 (adaptor related protein complex 3 subunit sigma 2)
- ARHGAP19 (Rho GTPase activating protein 19)
- ARHGEF37 (Rho guanine nucleotide exchange factor 37)
- ATG13 (autophagy related 13)
- BRD3 (bromodomain containing 3)
- BTBD7 (BTB domain containing 7)
- C2orf68 (chromosome 2 open reading frame 68)
- C6orf89 (chromosome 6 open reading frame 89)
- CAAP1 (caspase activity and apoptosis inhibitor 1)
- CAB39L (calcium binding protein 39 like)
- CASP2 (caspase 2)
- CASTOR3P (CASTOR family member 3, pseudogene)
- CBX5 (chromobox 5)
- CCNE2 (cyclin E2)
- CCSAP (centriole, cilia and spindle associated protein)
- CEP78 (centrosomal protein 78)
- CHKA (choline kinase alpha)
- CHPT1 (choline phosphotransferase 1)
- CNPY2 (canopy FGF signaling regulator 2)
- COX11 (cytochrome c oxidase copper chaperone COX11)
- CTDSPL (CTD small phosphatase like)
- DCAF8 (DDB1 and CUL4 associated factor 8)
- DCUN1D1 (defective in cullin neddylation 1 domain containing 1)
- DCUN1D2 (defective in cullin neddylation 1 domain containing 2)
- DGKE (diacylglycerol kinase epsilon)
- DNAL1 (dynein axonemal light chain 1)
- EIF2AK2 (eukaryotic translation initiation factor 2 alpha kinase 2)
- EXTL2 (exostosin like glycosyltransferase 2)
- FBXL20 (F-box and leucine rich repeat protein 20)
- FBXW4 (F-box and WD repeat domain containing 4)
- FGD1 (FYVE, RhoGEF and PH domain containing 1)
- FMO5 (flavin containing dimethylaniline monoxygenase 5)
- FNBP1 (formin binding protein 1)
- FOSL1 (FOS like 1, AP-1 transcription factor subunit)
- GCOM1 (GCOM1, MYZAP-POLR2M combined locus)
- GK5 (glycerol kinase 5)
- HAGH (hydroxyacylglutathione hydrolase)
- HNRNPUL2 (heterogeneous nuclear ribonucleoprotein U like 2)
- HYLS1 (HYLS1 centriolar and ciliogenesis associated)
- IGIP (IgA inducing protein)
- IGSF22 (immunoglobulin superfamily member 22)
- ING4 (inhibitor of growth family member 4)
- JADE1 (jade family PHD finger 1)
- JADE2 (jade family PHD finger 2)
- KANSL3 (KAT8 regulatory NSL complex subunit 3)
- KAT14 (lysine acetyltransferase 14)
- KCTD3 (potassium channel tetramerization domain containing 3)
- KDM2A (lysine demethylase 2A)
- KLHDC3 (kelch domain containing 3)
- KPNA5 (karyopherin subunit alpha 5)
- LDLR (low density lipoprotein receptor)
- LRIG2 (leucine rich repeats and immunoglobulin like domains 2)
- MAP3K3 (mitogen-activated protein kinase kinase kinase 3)
- METTL8 (methyltransferase 8, tRNA N3-cytidine)
- MKRN1 (makorin ring finger protein 1)
- MSI2 (musashi RNA binding protein 2)
- MTRF1 (mitochondrial translation release factor 1)
- MXD4 (MAX dimerization protein 4)
- NCAPD2 (non-SMC condensin I complex subunit D2)
- NDRG2 (NDRG family member 2)
- NFIA (nuclear factor I A)
- PDCD4 (programmed cell death 4)
- PHF12 (PHD finger protein 12)
- PHLDA2 (pleckstrin homology like domain family A member 2)
- PIGX (phosphatidylinositol glycan anchor biosynthesis class X)
- PIM1 (Pim-1 proto-oncogene, serine/threonine kinase)
- PLAU (plasminogen activator, urokinase)
- POC5 (POC5 centriolar protein)
- PRKD3 (protein kinase D3)
- PSME3IP1 (proteasome activator subunit 3 interacting protein 1)
- RBBP4 (RB binding protein 4, chromatin remodeling factor)
- RCOR3 (REST corepressor 3)
- REPS2 (RALBP1 associated Eps domain containing 2)
- RERE (arginine-glutamic acid dipeptide repeats)
- RGMB (repulsive guidance molecule BMP co-receptor b)
- RIC8B (RIC8 guanine nucleotide exchange factor B)
- RPS6KA5 (ribosomal protein S6 kinase A5)
- RSBN1L (round spermatid basic protein 1 like)
- SARM1 (sterile alpha and TIR motif containing 1)
- SAXO6 (stabilizer of axonemal microtubules 6)
- SESN1 (sestrin 1)
- SGPL1 (sphingosine-1-phosphate lyase 1)
- SLC30A4 (solute carrier family 30 member 4)
- SLC35A1 (solute carrier family 35 member A1)
- SLC46A3 (solute carrier family 46 member 3)
- SMAD4 (SMAD family member 4)
- SMC6 (structural maintenance of chromosomes 6)
- SNTB2 (syntrophin beta 2)
- SNX30 (sorting nexin family member 30)
- SUFU (SUFU negative regulator of hedgehog signaling)
- TAB1 (TGF-beta activated kinase 1 (MAP3K7) binding protein 1)
- TADA2B (transcriptional adaptor 2B)
- TAF8 (TATA-box binding protein associated factor 8)
- TBC1D17 (TBC1 domain family member 17)
- TBC1D24 (TBC1 domain family member 24)
- TFDP2 (transcription factor Dp-2)
- THAP11 (THAP domain containing 11)
- THUMPD1 (THUMP domain 1 NAT10 acetyltransferase adaptor)
- TIPE1 (TNF alpha induced protein 8 like 1)
- TMEM185A (transmembrane protein 185A)
- TMEM50B (transmembrane protein 50B)
- TNRC6B (trinucleotide repeat containing adaptor 6B)
- TP53INP1 (tumor protein p53 inducible nuclear protein 1)
- TRAPPC13 (trafficking protein particle complex subunit 13)
- TRIM13 (tripartite motif containing 13)
- TRIM2 (tripartite motif containing 2)
- TXNDC16 (thioredoxin domain containing 16)
- UBTD2 (ubiquitin domain containing 2)
- UNC50 (unc-50 inner nuclear membrane RNA binding protein)
- USF3 (upstream transcription factor family member 3)
- USP46 (ubiquitin specific peptidase 46)
- USP48 (ubiquitin specific peptidase 48)
- VPS26B (VPS26 retromer complex component B)
- VPS33A (VPS33A core subunit of CORVET and HOPS complexes)
- VPS39 (VPS39 subunit of HOPS complex)
- WDTC1 (WD and tetratricopeptide repeats 1)
- WIPI2 (WD repeat domain, phosphoinositide interacting 2)
- YY1 (YY1 transcription factor)
- ZBTB18 (zinc finger and BTB domain containing 18)
- ZBTB8A (zinc finger and BTB domain containing 8A)
- ZC3H10 (zinc finger CCCH-type containing 10)
- ZC3H11A (zinc finger CCCH-type containing 11A)
- ZFP14 (ZFP14 zinc finger protein)
- ZFP30 (ZFP30 zinc finger protein)
- ZFP69 (ZFP69 zinc finger protein)
- ZNF107 (zinc finger protein 107)
- ZNF174 (zinc finger protein 174)
- ZNF224 (zinc finger protein 224)
- ZNF264 (zinc finger protein 264)
- ZNF318 (zinc finger protein 318)
- ZNF32 (zinc finger protein 32)
- ZNF354A (zinc finger protein 354A)
- ZNF43 (zinc finger protein 43)
- ZNF439 (zinc finger protein 439)
- ZNF446 (zinc finger protein 446)
- ZNF589 (zinc finger protein 589)
- ZNF621 (zinc finger protein 621)
- ZNF641 (zinc finger protein 641)
- ZNF69 (zinc finger protein 69)
- ZNF740 (zinc finger protein 740)
- ZNF8 (zinc finger protein 8)
